# Mta1 (metastasis associated 1)

Organism: Mus musculus
Source: TFLink, small- and large-scale evidence

Targets (2525):
1700028J19Rik, 1700056E22Rik, 1700102P08Rik, 1700109H08Rik, 1810024B03Rik, 2010109A12Rik, 2200002D01Rik, 2210418O10Rik, 2610021A01Rik, 2810021J22Rik, 2810408A11Rik, 4921504E06Rik, 4930408O17Rik, 4930444P10Rik, 4930503L19Rik, 4930518I15Rik, 4931422A03Rik, 9430015G10Rik, AA474408, Aadat, Aamp, Aanat, Abca17, Abca3, Abca8b,
Abcc10, Abcf2, Abcf3, Abcg2, Abcg8, Abhd10, Abhd11, Abhd14a, Abhd14b, Abhd16a, Abhd17b, Abhd4, Abhd6, Abl1, Abl2, Abr, Abraxas1, Abtb1, Acaa2, Acaca, Acacb, Acadm, Acer2, Ackr3, Ackr4,
Acot1, Acot13, Actb, Actl6a, Actl7a, Actr3, Actr6, Acvr1, Acvr1b, Adam11, Adam12, Adam15, Adam19, Adam22, Adamts1, Adamts10, Adamtsl4, Adap1, Adar, Adarb1, Adck2, Add1, Adgrb1, Adgrb3, Adgrg1,
Adgrg6, Adgrl1, Adgrl2, Adipor2, Adm2, Adnp, Adprh, Adprhl1, Adtrp, Aebp2, Afap1l1, Afap1l2, Afdn, Aff1, Afg3l1, Afmid, Agap3, Agl, Ago2, Ago4, Agrp, Ahcyl1, Ahdc1, Aim2, Ak4,
Akap1, Akap13, Akap9, Akirin2, Akt2, Aldh1l1, Aldh2, Aldh3a2, Aldh5a1, Aldh9a1, Alg13, Alg5, Alg8, Alkbh5, Alox5ap, Alpk3, Amacr, Amd1, Amer3, Amfr, Amotl2, Amt, Anapc13, Anapc2, Anapc5,
Anapc7, Angel2, Angpt2, Ank3, Ankhd1, Ankrd10, Ankrd16, Ankrd17, Ankrd35, Ankrd55, Ankrd6, Anks3, Ano8, Anp32a, Anp32b, Anxa11, Aox3, Ap2a2, Ap2b1, Ap3b1, Ap3m1, Ap4m1, Ap5b1, Ap5s1, Apaf1,
Apc, Apobec3, Apod, Apol6, Appl2, Aqp3, Arap2, Arf3, Arfgef1, Arhgap10, Arhgap18, Arhgap21, Arhgap22, Arhgap26, Arhgap27, Arhgap39, Arhgap44, Arhgef10, Arhgef2, Arid1a, Arid1b, Arid4a, Ark2n, Arl11, Arl15,
Arl6, Arl8a, Armc9, Armcx1, Arnt, Arpc4, As3mt, Asah1, Asap2, Ascc3, Asgr2, Ash1l, Ash2l, Asic1, Asic3, Asns, Asphd1, Asphd2, Astn1, Asxl1, Asxl3, Ate1, Atf7, Atg12, Atg13,
Atg4b, Atg4c, Atl1, Atn1, Atosa, Atox1, Atp1b1, Atp1b3, Atp2a2, Atp2c1, Atp5mf, Atp6ap2, Atp6v0a4, Atp6v1f, Atp9a, Atraid, Atxn1, Atxn7, Atxn7l2, AU018091, Aunip, Aurkb, Axl, Azi2, Azin1,
B3gnt7, B4galnt1, B4galt2, B4galt5, B4galt6, Bacc1, Bag5, Bahcc1, Baiap2, Baiap2l2, Banp, Barhl1, Basp1, Batf2, Batf3, Bbip1, Bbs12, Bbx, Bcan, Bcar3, Bcas3, Bcat1, Bcl2l1, Bcl2l11, Bcl2l2,
Bcl7c, Bdkrb2, Bdnf, Begain, Bend7, Bhlhe40, Bicdl1, Birc2, Birc3, Birc7, Blmh, Bmi1, Bmp4, Bmp8a, Bmper, Bmpr1a, Bnc2, Bok, Bpnt1, Brat1, Brd1, Brd2, Brd3, Brk1, Brpf3,
Bscl2, Bst1, Btg1, Btg3, C130050O18Rik, C1rl, C730034F03Rik, Ca13, Cabp7, Cacfd1, Cacnb1, Cacng2, Cacng3, Cad, Cadps2, Calhm5, Calm1, Calm2, Calm3, Calr3, Calu, Camk1, Camk1d, Camk2a, Camk2d,
Camk2g, Camk2n1, Camkk2, Caml, Capn1, Capn2, Capn5, Caprin2, Capzb, Carinh, Carmil1, Carmil3, Cartpt, Casc3, Caskin2, Casp7, Casp8, Casp9, Casz1, Cavin3, Cbarp, Cbl, Cbx2, Cbx4, Cbx7,
Ccdc107, Ccdc12, Ccdc122, Ccdc137, Ccdc160, Ccdc171, Ccdc18, Ccdc43, Ccdc51, Ccdc61, Ccdc68, Ccdc73, Ccdc88a, Ccdc88c, Ccm2, Ccn2, Ccnd3, Ccne1, Ccnf, Ccng1, Ccng2, Ccni, Ccnjl, Ccnk, Ccny,
Ccser1, Cd109, Cd1d2, Cd22, Cd276, Cdan1, Cdc23, Cdc25a, Cdc42bpb, Cdc42ep4, Cdc73, Cdca7, Cdh1, Cdh10, Cdh2, Cdk13, Cdk15, Cdk2ap1, Cdk5r1, Cdk5rap3, Cdk8, Cdkl2, Cdkl3, Cdkn1a, Cdkn2aip,
Cdyl, Cebpzos, Celf5, Celf6, Cenatac, Cenpb, Cenpv, Cep120, Cep170b, Cep41, Cep55, Cep63, Cep95, Cept1, Cerkl, Cers1, Cers2, Cetn4, Cfap45, Cfap46, Cfap57, Cfap97, Cgas, Cgref1, Chac1,
Chchd7, Chd9, Chdh, Chek1, Chek2, Chic2, Chkb, Chpf, Chpt1, Chrd, Chst2, Chst8, Cic, Cilk1, Cimip3, Cisd3, Cit, Ciz1, Ckmt1, Cks2, Clcn6, Cldn7, Clec12a, Clec16a, Clk1,
Clk4, Clock, Clps, Clstn1, Cltc, Clybl, Cmbl, Cnga3, Cnih3, Cnnm3, Cnnm4, Cnot11, Cnppd1, Cnpy1, Cntnap1, Coa3, Coa8, Coil, Col16a1, Commd3, Comt, Copz2, Coq10b, Coro1a, Coro1c,
Coro6, Cox20, Cox4i1, Cox6b1, Cox7c, Coxfa4l3, Cpa2, Cpeb1, Cpeb2, Cpeb3, Cped1, Cplane1, Cpne9, Cpped1, Cpt1a, Cpt1b, Cpt2, Cracd, Crat, Crb3, Creb1, Creb3, Creb3l2, Crebzf, Crip1,
Crocc, Crppa, Crtc1, Crxos, Cryba2, Csde1, Csk, Csnk1d, Csnk1e, Csnk1g1, Csnk2a2, Cspg5, Cstf2t, Ctbp1, Ctbp2, Ctbs, Ctc1, Ctcf, Ctdsp1, Ctdsp2, Ctnna1, Ctsa, Ctsz, Cttnbp2, Cuedc1,
Cul4a, Cxcl1, Cxcl17, Cyb561d1, Cyb5d1, Cyb5r2, Cyb5r4, Cyhr1, Cyp11a1, Cyp2j6, Cyp2j9, Cyp51, Cyth1, D130052B06Rik, D16Ertd472e, D17H6S53E, D5Ertd579e, D630045J12Rik, Dab2, Dab2ip, Dag1, Dagla, Daglb, Dap3, Dapp1,
Dazap1, Dbf4, Dbndd2, Dcaf10, Dcdc2b, Dclre1a, Dcp1a, Dctd, Dcun1d1, Ddost, Ddx1, Ddx20, Ddx3x, Ddx54, Decr2, Dedd2, Def6, Def8, Defb1, Defb30, Dennd2c, Dennd5a, Desi1, Dexi, Dgcr6,
Dhrs13, Dhrs7, Dhx16, Dhx32, Dhx35, Dicer1, Dip2b, Dipk1a, Dipk1b, Dis3l, Dkkl1, Dlec1, Dlg1, Dlg5, Dlgap1, Dlgap3, Dlgap4, Dlx1, Dmac1, Dmac2, Dmc1, Dmgdh, Dmxl2, Dna2, Dnaaf1,
Dnah14, Dnai1, Dnai2, Dnai7, Dnajb2, Dnajc11, Dnajc15, Dnajc17, Dnajc21, Dnajc22, Dnajc5, Dnajc6, Dnmt1, Dnmt3a, Dock7, Dock8, Dok4, Dop1b, Dpep3, Dpm1, Dpp3, Dpp6, Dppa3, Dppa5a, Dpy19l1,
Dpys, Dpysl3, Dr1, Drg1, Drg2, Dst, Dstn, Dstyk, Dtnb, Dtwd1, Dtymk, Dus4l, Dusp1, Dusp10, Dusp11, Dusp14, Dusp15, Dusp3, Dync1i2, Dyrk1a, E130116L18Rik, E2f3, Ebf3, Ebna1bp2, Eci2,
Eci3, Edf1, Eef1a1, Eef1akmt2, Eef2k, Eefsec, Eeig1, Eeig2, Efcab10, Efcab7, Efcc1, Efna1, Efna2, Efnb2, Efr3a, Egln1, Egln2, Egr1, Eid2, Eif1a, Eif3b, Eif4e1b, Eif4e3, Eif4ebp1, Eif4h,
Elac1, Elavl1, Elavl2, Elf1, Elf3, Elk4, Elovl6, Elp2, Emc3, Emc4, Emc8, Eml3, Eml4, Eml6, Enah, Enpp4, Entpd6, Entrep1, Eogt, Epb41l5, Epc2, Epha6, Ephb3, Ephb4, Ephx3,
Epm2a, Erbb2, Erich2, Ermp1, Esco1, Esf1, Esrp2, Esrra, Etfrf1, Etl4, Ets2, Etv5, Evi5, Exd2, Exoc2, Exosc7, Exosc8, Eya1, Ezh2, Ezr, F2r, F2rl1, Fa2h, Faah, Faap20,
Fabp3, Fads2, Fads6, Faf1, Fah, Fam110a, Fam110c, Fam117b, Fam161a, Fam169a, Fam171a1, Fam193a, Fam219b, Fam227b, Fam229a, Fam229b, Fam53a, Fam53b, Fam78a, Fam78b, Fam98b, Fam98c, Fancd2, Fance, Fanci,
Far1, Fastkd5, Fat1, Fbll1, Fbln5, Fbn1, Fbp2, Fbrsl1, Fbxl19, Fbxl2, Fbxl4, Fbxl6, Fbxo15, Fbxo25, Fbxo3, Fbxo30, Fbxo33, Fbxo36, Fbxo5, Fbxo6, Fbxw4, Fcho2, Fdx1, Fem1b, Ffar3,
Ffar4, Fgf10, Fgf8, Fgfr1, Fgfr2, Fgfrl1, Fggy, Fhit, Fhl2, Fhl3, Fig4, Fkbp10, Fkbp4, Fkbp9, Flna, Flt1, Fmc1, Fmn1, Fmnl3, Fn1, Fndc3b, Fnip2, Fos, Foxf1, Foxj3,
Foxk2, Foxn3, Foxo1, Foxr1, Fpgs, Frg2f1, Fryl, Fst, Fstl3, Fto, Fuca2, Furin, Fxr1, Fxyd4, Fyco1, Fzd3, G3bp2, Gabarapl2, Gabpb2, Gabrp, Gad1, Gad2, Gadd45a, Gadd45g, Gal,
Galnt1, Galnt11, Galnt2, Gamt, Gapdh, Garre1, Gas2, Gas7, Gask1b, Gata2, Gatad2a, Gbe1, Gca, Gcc2, Gdf1, Gemin7, Gfer, Ggct, Ggt1, Ggt7, Ghsr, Gid8, Git1, Gjb3, Gjc1,
Gldc, Glipr2, Glis2, Glra1, Gls, Gls2, Glud1, Gm10447, Gm10717, Gm10720, Gm10722, Gm11042, Gm11149, Gm11214, Gm11733, Gm14393, Gm20431, Gm20521, Gm20604, Gm20695, Gm20715, Gm27021, Gm28042, Gm28047, Gm28557,
Gm29394, Gm29427, Gm3336, Gm4792, Gm5447, Gm5475, Gm973, Gm9776, Gm9903, Gm9925, Gm9958, Gmeb2, Gnai2, Gnas, Gnb1l, Gng10, Gng12, Gng5, Gnl1, Gnpda1, Gns, Golga5, Golim4, Golm1, Got1,
Got2, Gpa33, Gpam, Gpbp1l1, Gpc1, Gpd2, Gpi1, Gpld1, Gpn3, Gpr157, Gpr176, Gpr19, Gpr27, Gpr68, Gpsm1, Gpsm2, Gpx2, Gpx4, Gramd1a, Grb10, Grem2, Grik4, Grin1, Grip1, Grk3,
Grk5, Gse1, Gsta4, Gstm1, Gstp1, Gstp2, Gstt1, Gstt2, Gsx1, Gtf2i, Guk1, Gusb, H1f2, H1f3, H1f4, H2-D1, H2az1, H2az2, H2bc22, H3c2, Habp4, Hace1, Hadha, Hadhb, Hagh,
Haghl, Hars1, Hars2, Hck, Hcn2, Hdac1, Hdac4, Hdgf, Hdx, Hebp2, Hectd2, Hells, Helz, Herc1, Herc3, Hes1, Hes6, Hexb, Hgsnat, Hhatl, Hic1, Hid1, Hif1an, Hilpda, Hint1,
Hipk1, Hivep1, Hk2, Hlcs, Hlf, Hmces, Hmg20a, Hmga1, Hmga2, Hmgb1, Hmgxb4, Hmox1, Hnrnpa2b1, Hnrnpd, Hnrnpr, Homer1, Hook3, Hormad2, Hoxa1, Hoxd10, Hoxd8, Hpca, Hps1, Hps4, Hrh3,
Hs2st1, Hs6st1, Hscb, Hsd17b11, Hsd17b14, Hsd3b7, Hsp90aa1, Hspa9, Hspb1, Hspb6, Hspb8, Hspe1, Hus1, Hycc1, Hyls1, Icam1, Id3, Idh1, Iffo1, Ifitm1, Ifnar1, Ifnar2, Ifrd1, Ifrd2, Igf2bp2,
Igf2bp3, Igfbp2, Igfbp4, Igfbp7, Ighv8-2, Ighv9-2, Igll1, Ikbip, Ikbkb, Il10ra, Il10rb, Il17rb, Il1rl2, Il33, Impa1, Impa2, Ing2, Ino80d, Inpp4a, Inpp5b, Inpp5d, Inpp5e, Insc, Insyn1, Ints13,
Ints3, Ip6k1, Iqsec1, Irag2, Irak2, Irak3, Irf1, Irf2bp2, Irf8, Irx2, Isca1, Islr2, Ism2, Isoc2b, Ist1, Itga5, Itga8, Itgav, Itgb3bp, Itm2b, Itpk1, Itpka, Itprip, Itpripl2, Ivns1abp,
Izumo2, Jag1, Jag2, Jak2, Jak3, Jarid2, Jkamp, Jmjd1c, Jmjd7, Jup, Kat2b, Kcnab3, Kcnh4, Kcnk12, Kcnmb4, Kcnn1, Kcnq1, Kctd18, Kctd4, Kdelr2, Kdg4, Kdm2b, Kdm5b, Kdm7a, Keap1,
Khdrbs3, Kiaa0100, Kiaa0895, Kiaa1522, Kif18b, Kif23, Kif2a, Kifc1, Kifc2, Kiz, Klc1, Klc2, Klf10, Klf13, Klf15, Klhdc1, Klhl10, Klhl2, Klhl22, Klk1, Kmt2a, Kpna2, Kpnb1, Krt42, Krt7,
Krt8, Krtap4-25, Krtdap, Ktn1, Kyat1, Kyat3, L1td1, L3hypdh, Lacc1, Lactb2, Lama5, Lamc1, Lamc2, Lamtor4, Lap3, Large1, Large2, Larp1, Lars2, Lasp1, Lca5, Lcn2, Lcorl, Ldah, Ldb1,
Ldlr, Lenep, Lfng, Lgals3, Lgals8, Lhx1, Lhx3, Lif, Limd2, Limk2, Lims2, Lin9, Liph, Llgl1, Llgl2, Llph, Lman1, Lmbrd1, Lmna, Lmo2, Lmod3, Lnpk, Lonrf1, Lonrf2, Lpar1,
Lpar6, Lpgat1, Lpl, Lrba, Lrch1, Lrch3, Lrch4, Lrig2, Lrmda, Lrp10, Lrp11, Lrp3, Lrrc2, Lrrc46, Lrrc58, Lrrc74b, Lrrc8b, Lrrc8d, Lrrfip2, Lrriq4, Lrrk2, Lrrn4cl, Lsm3, Ltbp1, Lxn,
Ly6e, Ly6g6c, Ly6g6e, Lynx1, Lypla2, Lyrm9, Lztr1, Lzts2, Lzts3, Macf1, Macrod1, Macroh2a1, Mad2l2, Madcam1, Maea, Mafk, Magi1, Magi2, Mal, Maml3, Man1a2, Man2a2, Man2b2, Manba, Manbal,
Map1b, Map2k3, Map3k4, Map3k5, Map3k8, Map3k9, Map4, Map4k4, Mapk11, Mapk3, Mapk8ip2, Mapkapk5, Marchf4, Marcksl1, Marveld3, Mas1, Maskbp3, Max, Mbd6, Mbnl1, Mcam, Mcc, Mcf2l, Mcm7, Mcoln1,
Mdm2, Mdm4, Me1, Meak7, Med13, Med13l, Med21, Med26, Mef2a, Meis2, Meis3, Meltf, Memo1, Mepce, Mertk, Mesd, Met, Metap1d, Mettl15, Mex3a, Mex3b, Mfsd12, Mfsd6l, Mfsd8, Mgat1,
Mgat4c, Mgmt, Mical1, Mical3, Micu1, Midn, Mios, Mis18bp1, Mitd1, Mkrn1, Mks1, Mlh3, Mlkl, Mlxipl, Mmaa, Mmadhc, Mme, Mmp25, Mmp28, Mms19, Mns1, Mnx1, Mob3b, Mob4, Mocos,
Morc1, Morc4, Morn2, Morn3, Mospd3, Mpc1, Mpg, Mplkip, Mpnd, Mpz, Mpzl1, Mras, Mreg, Mrgprf, Mrm1, Mroh6, Mrpl10, Mrpl14, Mrpl20, Mrpl30, Mrpl33, Mrpl35, Mrpl39, Mrpl40, Mrpl44,
Mrpl53, Mrps33, Mrps6, Mrtfa, Msantd3, Msh2, Msi2, Msl2, Msl3l2, Mt1, Mt3, Mta1, Mta2, Mta3, Mtarc2, Mtch1, Mtcl2, Mtf2, Mtg1, Mthfd1l, Mthfr, Mtif2, Mtmr10, Mtmr2, Mtnap1,
Mtnd1, Mtnr1a, Mtres1, Mtus1, Mtx2, Mvb12b, Mxd3, Mxi1, Mycbp2, Mycn, Myh9, Myl12a, Mymx, Myo10, Myo15a, Myo1b, Myo1e, Myo5a, Myo6, Myo9a, Mypop, Myt1l, Mzt2, Naa15, Naa16,
Naa38, Naa60, Nadk, Nadk2, Nanog, Nap1l5, Napb, Napepld, Naprt, Nav1, Nbeal1, Nbeal2, Ncam1, Ncapd2, Ncapg, Ncf2, Nck2, Nckap1, Ncoa2, Ncoa7, Nde1, Ndfip2, Ndrg1, Ndrg4, Ndufaf5,
Ndufb4, Ndufc2, Ndufs7, Necab3, Nectin1, Nectin2, Nedd4, Nek1, Nell2, Neurl1a, Neurl4, Neurod4, Nexn, Nfat5, Nfe2l1, Nfic, Nfkbid, Nfkbie, Nfu1, Nfyc, Ngly1, Nhsl1, Nid2, Ninj1, Nipsnap1,
Nkiras1, Nlgn2, Nlrp4f, Nlrx1, Nme7, Nmrk1, Nmt1, Nnmt, Nob1, Noc3l, Noct, Nol9, Nop58, Notch4, Nova2, Npc1, Npffr1, Nppb, Nqo1, Nqo2, Nr0b1, Nr2f6, Nr4a2, Nr6a1, Nradd,
Nrg2, Nrip1, Nrtn, Nrxn2, Nsg2, Nsmce2, Nsmce4a, Nsmf, Nsun2, Nt5c, Nt5c3, Nt5c3b, Nt5m, Ntan1, Ntaq1, Ntmt1, Ntn3, Nub1, Nubp2, Nudcd1, Nudt3, Nup205, Nup88, Nupr1, Nupr2,
Nxpe3, Oasl1, Ogfod2, Ogt, Olfml2b, Opn3, Or8s8, Orai1, Osbp2, Osbpl10, Osbpl1a, Osbpl6, Ostm1, Otud4, Ovol1, Oxct2b, Oxld1, Oxsm, P2rx1, P2rx4, P2rx5, Pa2g4, Pabpc4, Pacsin1, Padi6,
Pafah1b1, Pafah1b3, Pafah2, Pag1, Paics, Paip1, Pakap, Palld, Pals2, Pan3, Paqr4, Paqr8, Pard3, Park7, Parn, Parp2, Parp4, Pate2, Pax5, Paxbp1, Pbk, Pbx4, Pcbp4, Pcdhga1, Pcdhga6,
Pcdhgb1, Pced1b, Pcf11, Pcid2, Pcmt1, Pcmtd1, Pcolce, Pcsk2, Pcyox1, Pcyt2, Pdcd6ip, Pde11a, Pde4d, Pde7b, Pdgfa, Pdgfc, Pdgfra, Pdik1l, Pdk1, Pdp1, Pdpn, Pds5a, Peak1, Peds1, Pef1,
Pelp1, Perp, Pex12, Pex3, Pfkfb2, Pfkfb4, Pfkm, Pfkp, Pfn1, Pgpep1l, Phc2, Pheta2, Phf3, Phip, Phka1, Phkg1, Phyh, Phyhd1, Pi4ka, Pias2, Picalm, Piezo1, Pik3cb, Pik3r5, Pim3,
Pinlyp, Pip4p1, Pir, Pisd, Pitpna, Pitpnm2, Pkd2, Pklr, Pknox1, Plaat3, Plaat5, Plag1, Plagl1, Plau, Plaur, Plec, Plek2, Plekha1, Plekha4, Plekha7, Plekhb1, Plekhb2, Plekhg3, Plekhh3, Plekhm1,
Plin2, Plin5, Plpp5, Plppr3, Plxna1, Plxna2, Plxnb1, Plxnd1, Pmm2, Pmp22, Pnisr, Pnkd, Podxl2, Pofut2, Pola2, Poldip3, Pole, Polg, Polr2a, Polr2b, Polr3c, Polr3d, Pop5, Pop7, Por,
Pot1a, Pou2f1, Ppat, Ppdpf, Ppfibp1, Pphln1, Ppia, Ppib, Ppm1a, Ppm1m, Ppp1cb, Ppp1cc, Ppp1r13b, Ppp1r18, Ppp1r9a, Ppp1r9b, Ppp2r2c, Ppp2r3a, Ppp3ca, Ppp4r1, Pprc1, Prdm1, Prdm10, Prdm14, Prdm16,
Prdx2, Prdx5, Prdx6, Prepl, Prickle1, Prim2, Prkaca, Prkcb, Prkci, Prmt3, Prmt8, Prr13, Prr3, Prrc1, Prss27, Prss36, Prss48, Psd3, Psen2, Psma7, Psmb9, Psmd1, Psmd13, Psmd2, Psme4,
Psmf1, Pspc1, Psph, Pstk, Ptbp1, Ptbp3, Ptch1, Ptdss2, Pten, Ptges2, Ptgr3, Ptk2, Ptma, Ptms, Ptp4a1, Ptp4a2, Ptpa, Ptpn12, Ptpn14, Ptpn18, Ptpn6, Pts, Pttg1, Pum2, Pus7,
Pwwp2b, Pxmp2, Pxylp1, Pycr2, Pygl, Pym1, Qdpr, Qki, Qrich1, Qtgal, Rab11b, Rab12, Rab15, Rab18, Rab21, Rab27a, Rab31, Rab32, Rab38, Rab3il1, Rab43, Rab4a, Rabgap1, Rabgap1l, Rabgef1,
Rack1, Rad51c, Rad52, Rai14, Ralgapa2, Ralgps1, Ralgps2, Ramac, Ranbp3l, Rap1gds1, Rapgefl1, Rarg, Rasa2, Rasa3, Rasal3, Rasd1, Rasef, Rasgef1c, Rasgrp2, Rasl11a, Rasl2-9, Rassf2, Rb1, Rb1cc1, Rbck1,
Rbfox2, Rbfox3, Rbm15, Rbm33, Rbm43, Rbm6, Rbpj, Rbpjl, Rcbtb1, Rcc1, Rchy1, Rcn2, Rcor1, Rcor3, Rdh10, Rdh13, Rdh14, Rdx, Reep5, Rell1, Reln, Repin1, Reps1, Rerg, Resf1,
Retreg1, Retreg3, Rev1, Rex1bd, Rexo2, Rfc4, Rffl, Rfx4, Rfx7, Rfxap, Rgmb, Rgs11, Rgs12, Rgs19, Rgs3, Rgs5, Rhob, Rhobtb3, Rhoj, Rhoq, Rhou, Rif1, Rin2, Ripor1, Rita1,
Rlim, Rln1, Rmnd5a, Rmp64, Rnaseh2a, Rnd3, Rnf10, Rnf11, Rnf125, Rnf130, Rnf138, Rnf14, Rnf144a, Rnf145, Rnf169, Rnf170, Rnf182, Rnf187, Rnf19b, Rnf213, Rnf215, Rnf217, Rnf224, Rnf38, Rnf7,
Rnh1, Rnpep, Robo4, Rock2, Rom1, Ropn1l, Ror2, Rorc, Rpain, Rpap2, Rpe, Rpgrip1, Rpgrip1l, Rph3a, Rpl13, Rpl15, Rpl18, Rpl23a, Rpl3, Rpl30, Rpl7l1, Rpp21, Rpp25, Rps21, Rps23rg1,
Rps29, Rps6ka2, Rragd, Rras, Rras2, Rrm2, Rrm2b, Rsbn1, Rtcb, Rtkn, Rtn4, Runx1t1, Runx2, Rusc1, Rusc2, Rusf1, Ruvbl1, Rwdd1, Rxra, Rxylt1, Rybp, S100a10, S100a6, S1pr3, Saal1,
Sack1a, Sack1g, Samd1, Samd10, Sanbr, Satb2, Saxo1, Sbno1, Sbno2, Scaf1, Scaf8, Scamp1, Scarb1, Scarb2, Scd2, Scg3, Scg5, Scmh1, Scp2, Scrt1, Scyl1, Sdhc, Sdk2, Sdr9c7, Sec14l1,
Sec14l2, Sec24b, Sec24d, Selenof, Selenoh, Selenom, Sema3a, Sema3b, Sema3f, Sema4b, Sema4d, Sema5a, Sema6c, Senp8, Sephs1, Septin1, Serf1, Sergef, Serpinh1, Sestd1, Setd2, Setd3, Sez6l2, Sf3a2, Sgk1,
Sgk3, Sgms1, Sh2d6, Sh3bp4, Sh3bp5, Sh3gl1, Sh3gl2, Sh3pxd2a, Sh3rf1, Sh3rf3, Sh3tc1, Shb, Shc4, Shfl, Shld1, Shld2, Shroom1, Shroom2, Shroom3, Siae, Siah1a, Sinhcaf, Sipa1l3, Sirpa, Sirt1,
Six1, Six3, Six4, Ski, Slain2, Slc12a2, Slc12a6, Slc16a1, Slc16a5, Slc18b1, Slc19a3, Slc1a4, Slc20a1, Slc22a20, Slc22a21, Slc22a23, Slc22a5, Slc24a3, Slc25a1, Slc25a13, Slc25a23, Slc25a29, Slc25a39, Slc25a40, Slc26a5,
Slc29a1, Slc2a8, Slc30a9, Slc31a2, Slc34a3, Slc35b2, Slc35c1, Slc35d1, Slc35f5, Slc37a2, Slc37a4, Slc38a2, Slc38a4, Slc39a11, Slc39a2, Slc39a4, Slc39a6, Slc41a2, Slc43a1, Slc43a2, Slc44a3, Slc45a3, Slc47a1, Slc4a3, Slc4a7,
Slc52a2, Slc5a3, Slc5a6, Slc66a1, Slc66a3, Slc6a3, Slc6a6, Slc7a2, Slc7a3, Slc7a7, Slc9a2, Slc9a8, Slc9d1, Slco4a1, Slco5a1, Slfn5, Slfn8, Slk, Slx4, Smad4, Smagp, Smim29, Smim8, Sms, Snai3,
Snap91, Snapc3, Snapin, Snd1, Snrnp200, Snrnp27, Snx15, Snx17, Snx18, Snx25, Snx7, Snx8, Socs2, Socs7, Sod1, Sos2, Sox4, Sox5, Sp1, Spa17, Spart, Spata13, Spata2l, Spata3, Spata6l,
Spc25, Speg, Spic, Spice1, Spint1, Spmip8, Spns2, Spo11, Spopl, Spp1, Spsb3, Spta1, Sptssa, Src, Srcin1, Srd5a3, Srrd, Srrm3, Srrm4, Srsf1, Srsf11, Srsf9, Srxn1, Ssbp2, Ssc4d,
Ssna1, Ssr2, St3gal4, St3gal5, St6galnac2, St7, St8sia3, Stag1, Stam2, Stambpl1, Stard6, Stat3, Steap1, Steap3, Sting1, Stk10, Stk38, Stox2, Stpg4, Stradb, Stx1a, Stx2, Styx, Sucla2, Sufu,
Sugct, Sulf1, Sulf2, Sult5a1, Sun1, Supt4a, Susd1, Susd6, Suz12, Svop, Syndig1l, Syne2, Syngr1, Synj1, Synj2bp, Synpo, Syt7, Taar2, Tab2, Tacc3, Taco1, Tada3, Taf12, Taf4, Tafa4,
Tagln3, Tanc1, Tanc2, Taok3, Tap1, Tas1r1, Tasp1, Tbc1d1, Tbc1d14, Tbc1d24, Tbc1d4, Tbc1d9b, Tbk1, Tbkbp1, Tbl1xr1, Tbpl1, Tbrg1, Tbrg4, Tbx3, Tbx4, Tceanc2, Tcf3, Tcf4, Tcf7l2, Tcte2,
Tctn1, Tdh, Tdp2, Tefm, Tekt5, Tenm3, Tent4a, Tep1, Tet2, Tet3, Tex14, Tex15, Tex2, Tex264, Tfdp1, Tfdp2, Tgfbr3, Tgfbrap1, Tgs1, Thap4, Thoc2l, Thoc7, Thra, Thsd7a, Thumpd2,
Timeless, Timm22, Timm50, Timp2, Tinagl1, Tlcd3a, Tle1, Tle2, Tle3, Tle6, Tlk2, Tln1, Tlnrd1, Tm7sf3, Tma7, Tmbim1, Tmbim4, Tmc6, Tmc7, Tmcc3, Tmed10, Tmed5, Tmed7, Tmeff1, Tmem106b,
Tmem107, Tmem11, Tmem117, Tmem126a, Tmem128, Tmem132b, Tmem140, Tmem144, Tmem156, Tmem171, Tmem177, Tmem179, Tmem186, Tmem191, Tmem198, Tmem220, Tmem221, Tmem231, Tmem256, Tmem260, Tmem271rt, Tmem275, Tmem33, Tmem38a, Tmem38b,
Tmem39a, Tmem44, Tmem50b, Tmem59, Tmem60, Tmem63a, Tmem64, Tmem68, Tmem70, Tmem82, Tmem94, Tmem9b, Tmtc1, Tmtc4, Tnfaip8, Tnfrsf11a, Tnfrsf21, Tnfrsf22, Tnip2, Tnk1, Tnk2, Tnpo1, Tnrc18, Tnrc6a, Tnrc6c,
Tns3, Tob2, Togaram2, Tomm40l, Tomm5, Tor1a, Tor1aip1, Tor1aip2, Tor2a, Tox3, Tpbg, Tpk1, Tpm1, Tpp2, Tppp3, Tpsg1, Tpst2, Trabd, Traf1, Traf2, Traf3ip2, Tram2, Trappc10, Trappc5, Trappc9,
Trex1, Trf, Trh, Triap1, Trib1, Trib2, Trib3, Trim13, Trim2, Trim25, Trim34a, Trim54, Trim6, Trim7, Trim71, Trip12, Trip4, Trmt112, Trmt13, Trmu, Troap, Trpc4ap, Trpm1, Trpm7, Trpm8,
Trpv4, Trrap, Tsc22d1, Tsen54, Tsga10, Tshr, Tspan14, Ttc12, Ttc32, Ttc39a, Ttc39d, Tti2, Ttk, Ttll13, Ttpa, Tuba1a, Tuba1c, Tubb3, Tube1, Tubg1, Tubgcp6, Tusc1, Tvp23a, Twf2, Txlna,
Txnrd2, U2surp, Uaca, Uap1l1, Uba2, Uba6, Uba7, Ubash3b, Ubb, Ube2c, Ube2d1, Ube2d3, Ube2e1, Ube2f, Ube2q1, Ube2q2, Ube2v1, Ube3a, Ube4b, Ubox5, Ubqln1, Ubqln2, Ubtd1, Ubxn11, Ubxn2a,
Uck2, Uckl1, Uggt1, Ugp2, Uhrf1, Unc13a, Unc45a, Unc5b, Unk, Upp1, Upp2, Uqcc1, Uqcc5, Uqcc6, Urah, Urb2, Urgcp, Usf2, Usp10, Usp12, Usp13, Usp2, Usp20, Usp28, Usp32,
Usp34, Usp40, Usp46, Usp48, Usp49, Utp11, Utp3, Vamp8, Vangl1, Vars1, Vat1, Vav2, Vcan, Vcpip1, Vdac2, Vegfa, Vegfb, Vezf1, Vgll4, Vhl, Vmn1r4, Vopp1, Vps13b, Vps28, Vps35l,
Vps9d1, Vstm2a, Vstm5, Vwa5b2, Vwa8, Wac, Wapl, Washc3, Washc5, Wbp1, Wbp4, Wdfy1, Wdfy3, Wdr1, Wdr11, Wdr12, Wdr37, Wdr38, Wdr45b, Wdr5, Wdr86, Wdsub1, Wdtc1, Wee1, Whrn,
Wipf2, Wls, Wnt5b, Wnt9b, Wrap53, Wsb2, Wtap, Wtip, Xaf1, Xpa, Xpnpep1, Xrcc1, Xrcc2, Xrcc3, Xrcc6, Xxylt1, Yap1, Yod1, Ypel1, Ypel2, Ythdf3, Ywhaz, Zap70, Zbtb14, Zbtb18,
Zbtb38, Zbtb41, Zbtb42, Zbtb7b, Zc3h3, Zc3h4, Zc3hav1, Zc3hc1, Zcchc8, Zcrb1, Zcwpw1, Zdhhc14, Zdhhc3, Zeb2, Zfand5, Zfp106, Zfp11, Zfp113, Zfp148, Zfp160, Zfp182, Zfp202, Zfp229, Zfp239, Zfp248,
Zfp266, Zfp276, Zfp277, Zfp280d, Zfp282, Zfp296, Zfp316, Zfp345, Zfp346, Zfp365, Zfp36l1, Zfp36l2, Zfp37, Zfp397, Zfp428, Zfp462, Zfp493, Zfp512b, Zfp513, Zfp518a, Zfp518b, Zfp523, Zfp532, Zfp536, Zfp560,
Zfp568, Zfp579, Zfp608, Zfp62, Zfp637, Zfp64, Zfp646, Zfp655, Zfp668, Zfp687, Zfp697, Zfp703, Zfp708, Zfp709, Zfp74, Zfp746, Zfp763, Zfp768, Zfp771, Zfp784, Zfp786, Zfp800, Zfp819, Zfp82, Zfp91,
Zfp948, Zfp976, Zfp985, Zfp998, Zfpm1, Zfyve16, Zfyve19, Zfyve26, Zhx1, Zhx3, Zkscan8, Zmat3, Zmiz1, Zmiz2, Zmym5, Zmynd11, Zmynd19, Zmynd8, Znrf1, Znrf3, Zranb2, Zscan2, Zswim5, Zswim8, Zzz3
